C11orf98 (Homo sapiens): relations recorded in curated interaction databases

C11orf98 interacts with DDRGK1 (BioGRID) [PMID 32807901]; DIPK2A (IntAct) [PMID 29666759]; DOT1L (BioGRID) [PMID 35850772]; DRG1 (BioGRID) [PMID 35271311]; ESR1 (IntAct/BioGRID) [PMID 31527615]; ESR2 (BioGRID) [PMID 29509190]; FBL (IntAct/BioGRID) [PMID 29568061]; FOXA1 (BioGRID) [PMID 27926873, 30572598]; GSK3A (IntAct/BioGRID) [PMID 30824926]; GSK3B (IntAct/BioGRID) [PMID 30824926]; HDLBP (BioGRID) [PMID 36244648]; HSPB1 (BioGRID) [PMID 25277244]; IPO5 (BioGRID) [PMID 35271311]; JUN (IntAct) [PMID 25609649]; LMTK3 (IntAct/BioGRID) [PMID 35384245]; MAPT (IntAct) [PMID 26269332]; MEN1 (BioGRID) [PMID 35850772]; METAP2 (BioGRID) [PMID 35271311]; MYC (BioGRID) [PMID 29467282, 35013218]; MYCN (BioGRID) [PMID 35013218]; OAS3 (IntAct/BioGRID) [PMID 30833792]; PDE4B (BioGRID) [PMID 34039624]; PRKN (BioGRID) [PMID 35256949]; PSME3 (BioGRID) [PMID 35271311]; RBM42 (BioGRID) [PMID 35271311].
C11orf98 interacts with RBM8A (BioGRID) [PMID 35271311]; RC3H1 (BioGRID) [PMID 30209976]; RC3H2 (BioGRID) [PMID 30209976]; RNF113A (BioGRID) [PMID 35819319]; RPL19 (BioGRID) [PMID 35271311]; RPL5 (BioGRID) [PMID 35271311]; SCARB2 (IntAct/BioGRID) [PMID 30833792]; SLC16A11 (IntAct) [PMID 28666119]; SLX4IP (BioGRID) [PMID 31495888]; SRP19 (BioGRID) [PMID 35271311]; SRP68 (BioGRID) [PMID 35271311]; SRP72 (BioGRID) [PMID 35271311]; TAX1BP1 (BioGRID) [PMID 33545068]; UFL1 (BioGRID) [PMID 32807901]; WWP2 (BioGRID) [PMID 31048545]; ZRANB1 (BioGRID) [PMID 35944360].